GO Cellular Component Annotations
Organism: Homo sapiens
Source: Harmonizome
curated annotations of genes with cellular components

DHX15, GCFC2, TFIP11 (u2-type post-mrna release spliceosomal complex; A spliceosomal complex that is formed following the release of the spliced product from the post-spliceosomal complex and contains the excised intron and the U2, U5 and U6 snRNPs. (Gene Ontology, GO_0071008))
DAG1, ITGA2, P2RX1, SGMS2, SLC11A1 (external encapsulating structure part; Any constituent part of an external encapsulating structure, a structure that lies outside the plasma membrane and surrounds the entire cell. (Gene Ontology, GO_0044462))
DSN1, MIS12, NSL1 (mis12/mind type complex; A multiprotein kinetochore subcomplex that binds to centromeric chromatin and forms part of the inner kinetochore. It helps to recruit outer kinetochore subunits that will bind to microtubules. In humans, it consists of MIS12, DSN1, NSL1 and PMF1. (Gene Ontology, GO_0000444))
COL8A1 (collagen type viii trimer; A collagen heterotrimer containing type VIII alpha chains; [alpha1(VIII)2]alpha2(VIII) and alpha1(VIII)[alpha2(VIII)]2 trimers have been observed; type VIII collagen triple helices associate to form regular hexagonal nets. (Gene Ontology, GO_0005591))
CEACAM5 (integral component of external side of plasma membrane; The component of the plasma membrane consisting of the gene products that penetrate only the external side of the membrane. (Gene Ontology, GO_0071575))
ATP5F1C, ATP5F1D, ATP5F1E (mitochondrial proton-transporting atp synthase complex, catalytic core f(1); The catalytic sector of the mitochondrial hydrogen-transporting ATP synthase; it comprises the catalytic core and central stalk, and is peripherally associated with the mitochondrial inner membrane when the entire ATP synthase is assembled. (Gene Ontology, GO_0000275))
POLR1G, TAF1A, TAF1B, TAF1D (rna polymerase i transcription factor complex; A transcription factor complex that acts at promoters of genes transcribed by RNA polymerase I. (Gene Ontology, GO_0000120))
ATP6V0A1, ATP6V0A2, ATP6V0A4, TCIRG1 (vacuolar proton-transporting v-type atpase, v0 domain; The V0 domain of a proton-transporting V-type ATPase found in the vacuolar membrane. (Gene Ontology, GO_0000220))
DAB2, ENG, TGFBR1, TGFBR2 (transforming growth factor beta receptor homodimeric complex; A homodimeric receptor complex that consists of two TGF-beta receptor monomers. (Gene Ontology, GO_0070022))
EIF2A, EIF2S1, EIF2S2 (eukaryotic translation initiation factor 2 complex; Complex of three heterogeneous polypeptide chains, that form a ternary complex with initiator methionyl-tRNA and GTP. This ternary complex binds to free 40S subunit, which subsequently binds the 5' end of mRNA. (Gene Ontology, GO_0005850))
F2R, ITPR1, SERPINA5 (platelet dense tubular network; A network of membrane-bounded compartments found in blood platelets, where they regulate platelet activation by sequestering or releasing calcium. The dense tubular network exists as thin elongated membranes in resting platelets, and undergoes a major ultrastructural change, to a rounded vesicular form, upon addition of thrombin. (Gene Ontology, GO_0031094))
TLR1, TLR2 (toll-like receptor 1-toll-like receptor 2 protein complex; A heterodimeric protein complex containing Toll-like receptor 1 (TLR1) and Toll-like receptor 2 (TLR2). (Gene Ontology, GO_0035354))
COL3A1 (collagen type iii trimer; A collagen homotrimer of alpha1(III) chains; type III collagen triple helices associate to form fibrils. (Gene Ontology, GO_0005586))
EEF1A1, EEF1A2, EEF1B2, EEF1D (eukaryotic translation elongation factor 1 complex; A multisubunit nucleotide exchange complex that binds GTP and aminoacyl-tRNAs, and catalyzes their codon-dependent placement at the A-site of the ribosome. In humans, the complex is composed of four subunits, alpha, beta, delta and gamma. (Gene Ontology, GO_0005853))
AP2A1, CLTA, CLTB, CLTC, CLTCL1, NCALD (clathrin coat of trans-golgi network vesicle; A clathrin coat found on a vesicle of the trans-Golgi network. (Gene Ontology, GO_0030130))
SERPINA5 (protein c inhibitor-coagulation factor xi complex; A heterodimeric protein complex that contains protein C inhibitor (SERPINA5) and coagulation factor XI (F11); formation of the complex inhibits the serine protease activity of coagulation factor XI. (Gene Ontology, GO_0097183))
SERPINA5 (protein c inhibitor-plasma kallikrein complex; A heterodimeric protein complex that contains protein C inhibitor (SERPINA5) and plasma kallikrein (KLK1B); formation of the complex inhibits the serine protease activity of plasma kallikrein. (Gene Ontology, GO_0036030))
THOC1, THOC2, THOC3, THOC5, THOC6, THOC7 (tho complex part of transcription export complex; The THO complex when it is part of the TREX (TRanscription EXport) complex that is involved in coupling transcription to export of mRNAs to the cytoplasm. In S. cerevisiae, it is composed of four subunits: Hpr1, Tho2, Thp1, and Mft1, while the human complex is composed of 7 subunits. (Gene Ontology, GO_0000445))
CNGB1 (intracellular cyclic nucleotide activated cation channel complex; A protein complex that forms a transmembrane channel through which cations ions may pass in response to an intracellular cyclic nucleotide binding to the channel complex or one of its constituent parts. (Gene Ontology, GO_0017071))
BCKDHA, BCKDHB, BCKDK, DBT, SUCLG1, SUCLG2 (mitochondrial tricarboxylic acid cycle enzyme complex; Any of the heteromeric enzymes, located in the mitochondrion, that act in the tricarboxylic acid (TCA) cycle. (Gene Ontology, GO_0030062))
NPLOC4, RAB14 (nuclear outer membrane-endoplasmic reticulum membrane network; The continuous network of membranes encompassing the nuclear outer membrane and the endoplasmic reticulum membrane. (Gene Ontology, GO_0042175))
SERPINA5 (protein c inhibitor-coagulation factor v complex; A heterodimeric protein complex that contains protein C inhibitor (SERPINA5) and coagulation factor V (F5); formation of the complex inhibits the serine protease activity of coagulation factor V. (Gene Ontology, GO_0097181))
TERT (telomerase catalytic core complex; The minimal catalytic core of telomerase is a ribonucleoprotein complex composed of a catalytic reverse transcriptase subunit and an RNA subunit that provides the template for telomeric DNA addition. (Gene Ontology, GO_0000333))
TLR2, TLR6 (toll-like receptor 2-toll-like receptor 6 protein complex; A heterodimeric protein complex containing Toll-like receptor 2 (TLR2) and Toll-like receptor 6 (TLR6). (Gene Ontology, GO_0035355))
CSF2RB (granulocyte macrophage colony-stimulating factor receptor complex; The heterodimeric receptor for granulocyte macrophage colony-stimulating factor. (Gene Ontology, GO_0030526))
BECN1, PIK3R4 (phosphatidylinositol 3-kinase complex, class iii, type ii; A class III phosphatidylinositol 3-kinase complex that is involved in vacuolar protein sorting (VPS) via endosomes. In budding yeast, this complex consists of Vps30p, Vps34p, Vps38 and Vps15p. (Gene Ontology, GO_0034272))
HSD3B1, HSD3B2, SEC23A, STX17, SVIP, TTYH1 (smooth endoplasmic reticulum membrane; The lipid bilayer surrounding the smooth endoplasmic reticulum. (Gene Ontology, GO_0030868))
IGF1, IGFBP3, IGFBP5 (insulin-like growth factor binding protein complex; A complex of proteins which includes the insulin-like growth factor (IGF) and a number of IGF-binding proteins. The complex plays a role in growth and development. (Gene Ontology, GO_0016942))
CNTFR, IL6R, IL6ST (ciliary neurotrophic factor receptor complex; A protein complex that acts as a receptor for the cytokine ciliary neurotrophic factor (CNTF). In humans the receptor complex is a hexamer composed of two molecules each of CNTF and CNTFR and one molecule each of gp130 and LIFR. (Gene Ontology, GO_0070110))
RASSF9 (trans-golgi network transport vesicle membrane; The lipid bilayer surrounding a vesicle transporting substances between the trans-Golgi network and other parts of the cell. (Gene Ontology, GO_0012510))
